# inositol-polyphosphate 5-phosphatase activity (GO:0004445)

Organism: Mus musculus
Source: miEAA, GO Annotations indirect mature

microRNAs (18):
mmu-miR-149-5p, mmu-miR-340-5p, mmu-miR-301b-3p, mmu-miR-130b-3p, mmu-miR-338-3p, mmu-miR-181a-5p, mmu-miR-3962, mmu-miR-721, mmu-miR-673-3p, mmu-miR-706, mmu-miR-665-3p, mmu-miR-301a-3p, mmu-miR-139-5p, mmu-miR-5135, mmu-miR-3075-5p, mmu-miR-3082-5p, mmu-miR-130a-3p, mmu-miR-709
